# ZNF431 (zinc finger protein 431)

Organism: Homo sapiens
Source: ChEA3 tissue library, lung
Content: genes co-expressed with the factor in samples of this tissue

Co-expressed genes (300):
ZNF347, GRAMD4P3, ZNF611, SLC35A3, MPV17L, LRRC57, ZNF8, ACBD7, ZNF793, HCAR1, RILPL1, ZNF562, AACS, ZNF506, ZNF844, AC092933.4, ZNF788P, ZNF445, ZNF283, PCSK7, RPS6KA5, SLC25A16, SLC35E3, CLN3, PKD1L2,
FEM1A, PEX26, RP11-566K19.12, CYB5R5, ZNF850, GPALPP1, ZFP14, FAM221A, CATSPERG, PRSS27, ZNF493, HELB, CA5A, RGMA, CCDC122, CYP1A2, ZBTB8B, DISP2, ZNF585B, SPATA6L, CCDC30, WDPCP, ZNF519, SERPINA10, ZNF37BP,
KCNG4, NIBAN3, HINFP, SFXN2, ACOT11, ASPA, ZNF675, SCAI, INTU, CHST12, FBXL20, RP11-307A17.2, SPATA31A7, KCNB1, ZNF70, ZNF785, CREG2, KDM2B, CRYBB2P1, MTO1, CCDC125, MCF2L2, METTL21A, SPRYD4, AGO3,
CLN5, WTIP, ZSCAN30, AGBL4, MGAT4C, CNKSR3, PABIR3, EFCAB6, AC110926.4, MTRFR, FGF13, CYSLTR1, TBC1D32, RP11-483G21.3, BCLAF3, CFAP69, ZNF713, ODF2L, GGT5, FAM228B, ZNF667, ABRAXAS1, OPHN1, RP11-74M13.4, SPTLC3,
GNL2, ZNF471, C4orf36, NANOG, ZNF660, NOPCHAP1, KIAA1328, C15orf40, RP11-10O17.1, MYLK3, DCDC1, MYO15A, ALG9, PPP5D1P, RABL2B, ASB3, ABCA9, ZNF891, RP5-1000K24.2, TMEM212, ZC3H11D, ZNF264, ADAMTSL3, KIAA2012, INPP5B,
GFOD2, PCDHA4, INO80C, FRRS1L, XKR4, MIPOL1, KPNA5, GK5, RPAP2, CYP46A1, SULT1B1, NEGR1, ATXN3, KRTAP9-6, FAM47E, FAM241A, C12orf60, ERVW-1, XPNPEP3, SRD5A1, RP1L1, KHDC1, TRIM73, ABCC9, UNC80,
POTEC, RDH13, HTN1, SCD5, ZNF99, ATP9B, TCF23, ZNF665, CEP43, FRK, XKR9, ORAI2, APOL4, FSIP2, ZNF670-ZNF695, PGM5P2, C4BPB, PARP15, CYP3A5, AL023806.1, TTC7B, SCART1, C2CD3, SVOP, DYNAP,
EYS, TMEM182, KLHL33, ORC4, LCTL, C2orf81, ATP10B, RASEF, MAB21L3, GADL1, PACRGL, AIPL1, MMS22L, RDH16, CCDC90B, STK33, LYRM7, FAM227A, FTO, CTC-281F24.3, LCLAT1, ZNF674, BCL2L14, BLOC1S6, B4GALNT2,
CCDC169, HERC2P8, ZBTB8A, TBC1D8B, FRMPD1, TMEM45A, KIR3DX1, MINDY2, RP11-536C10.3, ACSM2A, CFAP54, HERC2P5, YAF2, FBXO15, TCTN1, INKA2, DMAC2L, EFCAB3, PEAK1, AC016712.1, ADAM32, KCTD18, GNRHR2, RP11-749H20.3, MROH7,
ALG11, L2HGDH, CYB5R4, DPY19L2P2, LDHAL6CP, ZNF556, TCAF2, ART3, NOS1, CFAP92, HDAC6, KLF8, RASGRP3, CCDC38, RP11-308D16.2, GYG2P1, PPIP5K2, CCDC144BP, RP11-153M7.3, CTD-2554C21.2, RP1-76C18.1, ZNF429, POLR2J2, LRRTM4, CATSPER2,
SHISA9, SPP2, AP002962.1, USP33, MYO18A, GSG1, GABPB2, AC008072.1, CECR7, ZNF724, ZNF383, NXNL2, RP11-77H9.1, LINC02898, TOGARAM2, PUS7L, OPA3, CCDC62, OPRM1, ZNF426, MYORG, CACNB4, RP11-47I22.4, NT5DC3, ASB11,
GLIPR1L2, ZNF280D, HTRA4, CHRNA7, EPPIN, CA5B, REXO1L1P, COL28A1, UNC13C, CAPS2, GOLGA8R, SFT2D2, HTN3, CSPG4P12, HAMP, RP11-586D19.1, EPB41L4A, GCNA, CCDC144A, GOSR1, RP11-192H23.4, VWC2, ACSM2B, RP11-753C18.8, DDHD1
